Organism: Homo sapiens
Source: miEAA, GO Annotations indirect mature

microRNAs (3):
hsa-miR-124-3p hsa-miR-148b-3p hsa-miR-1-3p

microRNA set: transforming growth factor beta1 activation (GO:0036364)
